I-set
Caenorhabditis elegans, WormEnrichr library Pfam Domains 2019

Set type: genes whose proteins contain a domain or belong to a family

Genes (23):
- madd-4 (Protein madd-4)
- syg-1 (Ig-like domain-containing protein;Synaptogenesis protein syg-1)
- rig-4 (Protein sidekick homolog)
- cam-1 (Tyrosine-protein kinase receptor cam-1)
- zig-4 (Zwei Ig domain protein zig-4)
- unc-22 (Twitchin;non-specific serine/threonine protein kinase)
- igdb-2 (Ig-like and fibronectin type-III domain-containing protein 2)
- dim-1 (Disorganized muscle protein 1)
- unc-89 (Muscle M-line assembly protein unc-89)
- oig-1 (Immunoglobulin domain-containing protein oig-1)
- syg-2 (Nephrin;Synaptogenesis protein syg-2)
- zig-5 (Zwei Ig domain protein zig-5)
- zig-2 (Zwei Ig domain protein zig-2)
- ptp-3 (Tyrosine-protein phosphatase Lar-like;protein-tyrosine-phosphatase)
- pxn-1 (Peroxidasin homolog pxn-1)
- egl-15 (Myoblast growth factor receptor egl-15;receptor protein-tyrosine kinase)
- zig-3 (Zwei Ig domain protein zig-3)
- ttn-1 (Ig-like domain-containing protein;Titin;Titin homolog)
- unc-52 (Basement membrane proteoglycan;Basement membrane-specific heparan sulfate proteoglycan core protein;Ig-like domain-containing protein)
- sma-10 (Leucine-rich repeats and immunoglobulin-like domains protein sma-10)
- sax-3 (Protein sax-3)
- rig-6 (Contactin rig-6)
- zig-8 (Zwei Ig domain protein zig-8)
